Postpartum Amenorrhea
Homo sapiens, DisGeNET, curated associations

UMLS: C0032796
Class: Pathologic Function

Associated genes (6):
- CPB2 (carboxypeptidase B2): score 0.30; CTD; 1 papers
- CYP17A1 (cytochrome P450 family 17 subfamily A member 1): score 0.30; CTD; 1 papers
- CYP19A1 (cytochrome P450 family 19 subfamily A member 1): score 0.30; CTD; 1 papers
- FSHB (follicle stimulating hormone subunit beta): score 0.30; CTD; 1 papers
- POR (cytochrome p450 oxidoreductase): score 0.30; CTD; 1 papers
- PRL (prolactin): score 0.30; CTD; 1 papers
